Organism: Homo sapiens
Source: Enrichr library Rummagene transcription factors
Set type: gene sets mined from supplementary tables of open-access papers
Resource: https://rummagene.com/

Genes (447):
KLF4, DAXX, KAT5, TEF, TBXT, FOXO1, SIAH2, HIC1, HOXA9, PPARGC1B, CREB1, REST, PCGF2, CYLD, PTTG1, AIRE, STAT6, SUPT16H, SATB1, BRCA1, TBX1, SP3, ASCL1, PPRC1, CLOCK,
MEIS1, MTA1, MYOD1, KDM3A, TCF4, TSG101, MXD1, FOXC1, TP73, GH1, SMAD7, GRHL2, GATA6, IRF7, LEF1, ETS1, ELF3, TLX3, CSH1, SIM1, BRCA2, HDAC5, NFYB, HIF1A, ZBTB7A,
POU2F1, HUWE1, NFKBID, BATF, ATF2, HDAC7, RUVBL1, FOS, NFYA, GATA3, SIN3A, EP300, NCOA2, TBP, BCOR, SNCAIP, SOX2, LHX1, NCOA3, LMO1, GTF2B, PRDM5, PSMD10, PHB2, EPC1,
FOXO3, PIAS4, LYL1, CDKN2A, HNRNPK, HNF1B, EGR1, SMAD5, BHLHE40, PURA, HIF3A, CBFB, HDAC3, MEF2D, CC2D1A, NLRC5, NFATC2, MAFB, RELB, RUVBL2, HOXB13, TFDP1, ONECUT1, CBFA2T3, CEBPD,
TAF4, HBP1, HEY1, PAX7, MSGN1, HOXD3, SPI1, SIRT1, WT1, IRF3, GLI1, ERG, ARNT, NRIP1, MSC, SP4, ID3, NFATC3, DTX1, TSC22D3, HMGA1, TEAD3, ZFP36, NANOGP8, EBF1,
SRSF2, RNF2, SQSTM1, CEBPB, MEOX2, STAT5A, TBX2, ATN1, FOXM1, HNF4A, RUNX1, CEBPA, FIGLA, CGGBP1, POU5F1, ATF4, VHL, VDR, HDAC10, PTF1A, SMAD4, POU4F1, E2F1, JUND, NFKBIE,
TLE1, CALR, ELK3, HOXA10, FOXA1, HLF, HDAC6, SMAD6, MED1, MNT, OLIG2, EHMT2, IRF1, NFIL3, POU2F2, BCL3, FOXL2, KAT2B, NOTCH4, E2F5, GLIS2, KLF2, NPM1, KLF1, ZIC3,
MAX, SOX3, MYCN, JARID2, PDX1, TRIM29, STAT5B, PHB1, CRX, SOX7, MSX1, TCF7L1, TBX20, SPIB, ATF5, NCOA4, CSH2, TFE3, ZNF217, EPAS1, ISL1, CBX5, HDAC2, TCF7, HOXA7,
TAL1, TFAP2C, MDM2, NEUROG1, NKX2-3, MECP2, MAF, MRTFB, NFKBIB, NCOA1, NFATC1, CCND1, GATA5, TEAD1, GFI1, PAX6, NFE2L2, HEY2, CNOT7, HOXD10, TBX21, NOTCH3, CREB3L1, BCL6, TWIST1,
ATF3, NACA, HOXA5, NUPR1, JUNB, HAND2, CSHL1, SMARCA2, NOTCH1, ARNT2, FOXA2, EED, TRPS1, SMARCA4, ID2, ZNF202, TRIM24, SMAD1, HDAC1, MESP2, BCL6B, USF2, TEAD4, TCF3, EHF,
E2F3, CREBBP, RSF1, SPDEF, YBX1, IRF9, RUNX3, FOXO4, SPIC, IRF4, STAT4, TBX4, SP1, SOX4, CDX2, TFAP2A, PML, TBX5, NFKB2, NFAT5, TP63, CBL, SMAD3, AFF4, ANKRD42,
THRAP3, HMGN1, NOTCH2, MEF2A, TSHZ3, MITF, ZBTB17, TCF7L2, ERF, SMARCB1, ATF1, ZBTB7B, KLF11, NANOGP1, NKX2-5, STAT2, TSC22D1, TFEC, NFKBIA, HEXIM1, SOX11, ELK1, ING4, HDAC8, HOXB5,
FOXP3, NEUROG3, MYOG, SMARCE1, SMARCD3, HTT, BCL10, ZMIZ2, PYCARD, RBPJ, RUNX2, KDM5B, NKX2-1, BMI1, ETV5, ELOA, IRF6, GMNN, USF1, ELF1, RCOR1, TRRAP, TAF4B, REL, RYBP,
ZBTB20, HDAC4, RAX, MYB, CREM, HR, SMAD2, SNAI1, IKZF1, FOSL2, BACH2, DDX20, EZH2, RCAN1, HEYL, FOXH1, SOX8, HES1, NEUROD2, DMTF1, EGR2, DACH1, DBP, IRF5, NEUROD1,
YAP1, CCNE1, BCL11B, BARX2, PAX3, TP53, HSF1, E2F4, FUS, ZBTB16, PITX2, SRF, CCNT1, SMARCA1, IRX4, OTX2, GFI1B, RB1, IRF8, NFKBIZ, XBP1, EOMES, MEF2C, GSX2, GATA4,
HLX, FOXD3, ID1, STAT1, TARDBP, FOSL1, SOX9, GLI2, GLI3, DLX2, STAT3, WWTR1, COPS5, PTTG3P, TGIF1, KLF6, MXI1, SOX10, CEBPE, CTNNB1, NFKB1, ELF4, ETS2, EMX2, RELA,
TCF12, IRF2, TLX1, HOXC6, NFIX, TFDP3, HNF1A, GATA1, DDIT3, MYBL2, PIAS1, ARID3B, FOXC2, CARM1, CITED1, YY1, HMGB1, MNDA, GATA2, PPARGC1A, HOXA1, SREBF1, MTPN, NCOR2, NANOG,
COMMD3-BMI1, SOX5, ECSIT, VEZF1, NRL, TBX3, MRTFA, PYHIN1, GH2, DEK, PTTG2, PRDM1, TFAP4, POU5F1B, MBD2, SOX1, GPS2, FOXG1, NKX3-1, JUN, E2F6, NFIC

Set: PMC5527282-ncomms16041-s4.xlsx-sheet1-Supplementary Data 3 Predicted Upstream Transcription Factors Of M LPS - Signatures Using Ingenuity IRF6
Study: PMC5527282
